Oocyte meiosis
Danio rerio, FishEnrichr library KEGG 2019

Set type: genes taking part in a curated pathway

Genes (138):
adcy1a adcy1b adcy2a adcy2b adcy3a adcy5 adcy6a adcy6b adcy7 adcy8 adcy9 anapc1 anapc10 anapc11 anapc13 anapc2 anapc4 anapc5 anapc7 ar aurka bub1 calm1a calm1b calm2a
calm2b calm3a calm3b calml4a camk2a camk2b camk2b1 camk2d1 camk2d2 camk2g1 camk2g2 ccnb1 ccnb1l ccnb2 ccne1 ccne2 cdc16 cdc20 cdc23 cdc26 cdc27 cdk1 cdk2 cpeb1a cpeb1b
cpeb2 cpeb3 cpeb4a cpeb4b cth1 cul1a cul1b espl1 fbxo43 fbxo5 fbxw11a fbxw11b igf1 igf1ra igf1rb ins insb itpr1a itpr1b itpr2 itpr3 mad1l1 mad2l1 mad2l2 map2k1
mapk1 mapk12b mapk3 mos pgr pkmyt1 plk1 ppp1caa ppp1cab ppp1cb ppp1cbl ppp1cc ppp2caa ppp2cab ppp2cb ppp2r1ba ppp2r1bb ppp2r5a ppp2r5b ppp2r5ca ppp2r5cb ppp2r5d ppp2r5ea ppp2r5eb ppp3ca
ppp3cb ppp3cca ppp3ccb ppp3r1a ppp3r1b prkacaa prkacab prkacba prkacbb pttg1 rbx1 rec8b rps6ka1 rps6ka2 rps6ka3a rps6ka3b rps6kal sgo1 si:ch211-132f19.7 si:dkey-206f10.1 skp1 slka smc1a smc1al smc1b
smc3 spdya ywhaba ywhabb ywhabl ywhae1 ywhae2 ywhag1 ywhag2 ywhah ywhaqa ywhaqb ywhaz
